# dorsolateral septum

Organism: Danio rerio
Source: ZFIN single-gene phenotypes, by affected structure or process
Aspect: zebrafish anatomy

Portion of tissue that grows in from the dorsolateral wall of the otic vesicle, forming a dorsolateral partition between the developing anterior and posterior semicircular canals.

Genes whose perturbation gives this phenotype (4):
- ptch1 (patched 1): (aplastic) WT + MO2-ptch1 ZDB-PUB-050831-3
- dzip1 (DAZ interacting zinc finger protein 1): (aplastic) dzip1<ts294e/ts294e> ZDB-PUB-030304-16
- sufu (suppressor of fused homolog (Drosophila)): (aplastic) sufu<tm146d/tm146d> ZDB-PUB-970210-20; (aplastic) WT + MO3-sufu ZDB-PUB-050831-3
- hhip (hedgehog interacting protein): (aplastic) hhip<hu418b/hu418b> ZDB-PUB-050831-3; (aplastic) WT + MO1-hhip ZDB-PUB-050831-3

Identifier: ZFA:0001672
Parent terms: is a anatomical entity; is a portion of tissue; part of posterior semicircular canal; part of anterior semicircular canal
